# plumule (part 2 of 2)

Organism: Homo sapiens
Source: Harmonizome dataset TISSUES Text-mining Tissue Protein Expression Evidence Scores
Set type: tissue
Association: protein-tissue associations from automated text-mining of biomedical literature
Measurement: association by text-mining

The primary bud of a plant embryo usually situated at the apex of the hypocotyl and consisting of leaves and an epicotyl. (BRENDA Tissue and Enzyme Source Ontology, BTO_0001495)

Genes, continued:
GCNT1, UPRT, PHF12, ZFR, CCDC34, RYR3, NR3C2, TRPM4, CAST, OXTR, MYBPC2, F13B, RAC1, PPIF, RAC3, ST8SIA2, AGT, GRK2, BECN1, GCNT2, TIGAR, RECQL4, WDHD1, NEB, VPS4A,
KCNIP2, FICD, ANGPT4, UBE2H, PSTPIP1, MESP1, FCGR1A, TRPC1, GUCY2C, PPARGC1A, MAPK3, UBE2S, NUTM1, CDK1, TACSTD2, PVALB, LBX1, FANCB, SRPX2, CACNA1C, SOCS3, GYPA, MYL12B, MAN2C1, THRB,
YY1, SDHB, DYRK1B, JAK2, SPTA1, MFN2, SOX1, RAPSN, CMAS, PDE5A, FAM170A, TRPC3, TRPC6, BHLHE41, DFFA, FOXO1, ABCG4, HMX3, CDKN1C, PGA3, PGA4, UCP3, ITPR3, ATP2A1, ITPR1,
BAD, UCN, UTY, TNNI1, PGRMC2, SOCS2, MAPK7, MYL3, SLC2A4RG, TRO, CTPS1, NPPC, DYSF, ANK1, ZNF347, FUT1, AK1, H1-8, ADRA1D, APCS, POU2AF1, NOX4, ADORA1, ADD1, TMBIM4,
ADCY6, SERPINA2, KLF10, FAT2, MSRA, CACNA1G, PDE4A, AKAP7, GATA6, DDIT3, KCNJ3, KCNA2, HNF4A, PPP3CB, CD8B, AADAT, MAT2A, MIXL1, ITCH, NONO, MECOM, FBXL15, CSN3, SGCA, RGS4,
CFP, SYNM, IRX4, ERBB4, CKAP5, GHSR, HINT1, HDAC2, TAF8, HCN1, SCN4A, ADRA1A, CABIN1, FGFR1, MAPK9, AKAP1, PAX3, THAP3, AKT2, CNOT1, CREB1, SS18, GAP43, PABPC1, SCN8A,
TRIM72, PSMC6, NFATC4, MST1R, SACS, TFG, SF1, KCNE3, SNN, OLFM2, AAAS, KLF4, ASPH, LY86, MYPN, ILK, CREB3L1, ASRGL1, BAIAP2, MYH7, TGFBR2, EGR1, HIF3A, TWF2, RHD,
DLL1, MDM2, NRF1, CYP2J2, EFEMP1, PPARD, SQLE, TBX20, CAPN2, TAMALIN, SGCG, MYL1, FGF5, BANF1, CKM, EIF2AK3, FOXO3, SHKBP1, UTS2, MAPK1, TPM2, P4HB, ZFPM2, ADIPOR1, ITGB1BP2,
IGF1R, TMOD1, BMP10, TAGLN, CA5A, KAT2B, CST4, NEBL, NSF, GATA5, SCN1B, NANOG, NRL, MYOZ1, GNB1, PDE4D, SMARCA2, WNT11, RAB27B, RPS6, SLURP1, CORIN, SLC9A1, SH2D4A, MSI1,
IFITM5, SEMA3A, DUX4L6, HEY2, SMYD1, DMPK, CFH, SLC6A3, CNTF, FLI1, PAICS, MYOT, PTPN1, SCCPDH, SKI, CACNB2, LRRC10, MMP10, ACE2, STS, CFL2, CHIA, FBRS, RLN1, OPA1,
TTYH1, SPRR1A, TPST1, DGKQ, HOXC6, PTPN3, ARF1, CAPN3, BEAN1, RPL34, HSF1, ATF6, SLC4A4, SYPL2, MLC1, ITGB2, CDK7, FAF2, CACNA1H, PTPN11, ALDH2, TMX1, RGS3, RAPGEF3, CDK2,
ROCK1, MYOM1, UBE2D2, SKIDA1, GBE1, MYL12A, ADRA1B, NAV1, DTYMK, KLK11, NFATC1, FPGT, IFNA17, HRK, DERA, FBN1, NOS1, UCN2, KIFBP, COPB2, DNM1L, PDE3A, SCNN1G, BMP7, RBM10,
POU3F4, TFDP3, AHNAK, PIK3CG, KCND2, APLNR, IRS2, NMU, CTNNBIP1, ROCK1P1, VDR, ERF, RAPH1, ADD2, NRCAM, DGKZ, LEMD3, KCNAB1, HLA-F, HCG4P11, TBC1D4, ITPR2, ACTN2, HSPB2, CHPT1,
OSTC, STK11, POU2F3, GCOM1, PFKFB1, UCP2, FXN, TRIM55, LOXL2, HLF, EIF4EBP1, FUT2, AKT3, GPR176, PRKAG2, FKBP4, CLCN3, F2RL1, DYRK1A, BTC, ANK3, ACP4, SLC2A4, POPDC2, ULK1,
MFN1, CHDH, FOXG1, KCNMB1, ACTN1, HBEGF, CCT4, POPDC1, NPR3, GNA11, HMGCS1, GHRL, TIMP4, CRHR2, ATG7, IL11, MCAM, CD1A, SELENOS, TBX3, ADIPOR2, MAPKAPK2, XCL1, TBC1D1, ALPK3,
SDC2, RGS5, CDC42, EPOR, DAB2, HM13, FHL2, RXRA, NF2, GDF15, HSPA1L, STX4, PSG8, AKAP5, PXN, NUP62, ATP2C1, H1-3, CDK4, ANXA7, HMGCS2, SALL4, RPS6KA5, MIF, XYLT2,
KCNA1, DEGS1, RBM20, GNA15, TCAP, HES3, ATG5, CAVIN4, PAK1, AIFM1, MIA, TRPV1, CDT1, MIRLET7A3, TBX6, HLA-DRB1, STAT1, CXADR, EIF6, PLD3, CEPT1, HSPA1A, GRB2, XIAP, PRCC,
SGCB, TRPC4, CRB1, RBP3, CXCL13, DUX4L8, PREP, KCND3, CAV2, STIM1, IAPP, HDAC1, LDLRAD4, BCL2L13, PROC, MAP1LC3B, SSX2B, RFC1, NR2E3, YIPF1, NANP, CACNA1F, ADGRB1, RAMP2, DLG1,
SIRT3, PLIN5, THAP5, CDKN1A, MAS1, LCMT2, TAFAZZIN, EN2, ADO, NTF3, APAF1, CDH7, LAMP2, PPP1CA, RAMP3, EPHX2, PNPT1, SLC10A1, NPC1, ANXA2, EEF2K, TMEM43, KCNQ5, MAP2K1, DKK3,
CRB2, KIAA1549, SH3GL1, HRC, SNRNP27, PPP3CA, RS1, GRID1, NBL1, FSTL1, PSD2, DDX19B, PIK3CB, ADRB3, CTNNA3, BCL2L11, PCSK6, NAA20, TECTA, ATP1B4, FKTN, GJA4, PPP2CA, ECE1, CHRNA1,
TRIM63, CALCRL, SP1, KCNE5, EPB41L1, ENO3, SHROOM3, MYL7, NOX1, SEMA7A, SSPN, TEAD4, FCGR2A, LRP6, PURB, FOXM1, ARNT, CDH19, TXNIP, TGFBI, DEFB1, GJD3, DNPH1, CASP14, MRPL58,
MYH10, PPP1CB, LRIG2, PABPN1, RGS6, ATP6V1H, RFXANK, ZNF354B, KCNK2, CD22, LEPR, PIGT, IFT80, HAVCR1, MLYCD, OXCT2, NAPRT, CHRM2, MYH11, HEXIM1, GSN, BIN1, CAPN15, KCNG2, GRK5,
INPP5F, ZACN, ALDOC, REXO2, PKD1, NOBOX, CLCN2, MTMR14, CHRNA4, MYH2, SGTA, PRKG1, SMYD2, TRPM7, PPP1R1A, KCNE4, CYBA, ANKRD2, AARS1, SIRT2, KCNQ4, CD7, PRSS21, GYPE, CHRNE,
CYP11B2, RAMP1, ATP6V1F, ALDOB, ACTR2, MAD2L2, CCNT1, C4A, TNP1, MYOZ2, DIABLO, ERBB3, PKD1P6, RPL27, TRIM54, STXBP3, BMPR1A, TNFRSF4, CYBB, GJB3, MAP2K7, GCLC, LARP1, ITGA7, FCER2,
RETN, TES, ARHGEF12, SIRT6, PPP3CC, CDK8, EIF4E, DGKA, PRG4, SLC25A28, KCNN3, GNPDA1, CDK11A, CDK5, PPP2CB, NRAP, ATP6V1E1, NXT1, ACP1, PLCB1, KLF2, AP2B1, EGLN3, PPP5C, ECM1,
PPEF1, CACNA2D1, UGCG, PNPLA2, MEFV, CPB2, AMPD1, FST, AHNAK2, VGLL4, HCK, CD74, IGFBP5, GLP1R, MAP1B, HSPB6, PVR, VAMP3, IL33, RING1, ACTN4, PCCA, TRIM9, TPCN1, KLF15,
BBC3, CFL1, CT45A1, MARCKS, RRAD, CKMT2, JAK1, KCNB2, KLK5, FNDC1, ATP6AP1, SNTA1, HDAC7, RAE1, ORAI1, NFYB, COL17A1, PHPT1, ERN1, VASP, SIRT7, RPL27A, TMPRSS11D, NPDC1, PKN1,
CPA1, PPP6C, PRDX3, KIT, FERMT2, HAX1, ARRB1, PPM1D, PCTP, PALS1, CNTN6, THBS4, TIMP3, DHRS7C, PLA2G2D, IKBKB, CHAF1A, MCM7, VEGFB, SIRT4, PPP1CC, PTPN12, ADORA3, ZP3, GZMM,
ZNF629, INSC, ZNF763, ZNF501, RAPGEF4, TBXA2R, OTX2, ZNF569, CYTL1, SMAD3, FAT3, STAP2, MIR21, THRA, FBN2, AXL, NOTO, DUOX2, NLRP1, SAV1, ATP1B1, COL10A1, PLA2G6, DUOX1, TMEM182,
AGTRAP, PTPRD, JARID2, ZNF44, DDX46, DHFR, KCNN2, NFE2L2, APC2, TNFRSF1B, GPD1L, MRTFA, SNORA29, CLCA4, S1PR2, AGAP2, FGF21, DR1, PRKCA, IFITM2, RNASE2CP, S1PR3, CHRM1, OBSL1, CDH5,
ATP6V0D1, YY2, CREM, POU3F1, CLCA1, SLC8A2, SGK1, LIFR, ZNF436, MASP2, BCL6B, MYBPH, KCNA6, MPDZ, F2R, ARF6, KLK8, WNT3A, PAM, KLHL2, CCND3, FBXO25, HCN3, TAL1, IGF2R,
RPS8, CLCA2, CPT2, RPS6KA1, PIGH, PNKD, CRIP3, AHCYL2, IL18, TRPC5, BIRC5, IMPG1, COX4I1, TMOD4, DYNLT1, SLC3A2, RFC2, SRSF2, TBX2, IL17C, SFI1, P2RX1, EPHA7, TCF3, FGF16,
JUND, EDN3, XPO1, MAPK11, SPINT1, PTCH1, CHKB, ATP2A3, ZYX, NTF4, RHEB, PCDH9, HSPBP1, LDHAL6B, TBK1, P2RY2, SAR1A, PPP4C, LRRC39, PRP4K, RHCE, DLEC1, XBP1, SOX6, SMOC2,
KRT4, DPYSL4, SIRT5, PTP4A2, SAA1, UBTF, BNIP3L, RHOD, CCNA2, SLC38A2, TLK1, ROBO2, LMNB1, PCDH11Y, JPH1, C9, HAS3, SLC25A4, TCF21, TRPV2, AIRE, FGD1, LNPEP, MYMK, FADD,
POLR1A, AGFG2, RPTOR, CKB, GRAP, IRX5, GP2, ITGAX, ATP2B4, MYH3, TNS1, GPIHBP1, STXBP4, S1PR1, NFATC2, FNDC5, PCDH17, PDP1, POPDC3, EIF2S1, ATF2, PCDH11X, SMR3A, MMUT, CBLIF,
CCNDBP1, NAMPT, DERL3, YKT6, DAD1, PSPC1, PITX2, RO60, PMEL, TARBP2, EZR, FHL1, STK4, RANGRF, EDNRB, NFYA, WDR26, ANG, MATN3, ABHD16A, E2F1, MYC, CIB1, TAB1, RGS16,
GET4, CHURC1, RAP2B, RAB1B, FBXL22, MIR133B, RBM24, MYH4, AOC2, ARL2BP, OSTN, ARF3, DPT, MAG, APPL1, LMCD1, CXCL3, AKAP3, AKR1B1, CENPV, CEBPZ, PRKD3, LAMA2, TNXB, TNXA,
ESRRA, SCN3B, PURA, P2RY6, ABCA4, SREBF1, ATF4, IGLV2-8, ORC3, PLK4, PDCD7, NR0B1, GABARAPL1, IL3, CRABP2, HSD17B6, CCDC27, SOX17, CCN4, AHCYL1, VIPAS39, CCDC9B, CANX, CREB3L4, TFEB,
NMS, AMPD3, SSR3, FKRP, HDAC3, CTNNA1, MAOA, MKRN1, MLF1, DEXI, BTK, FOSB, MYLK3, AGRN, CDH16, CTSS, MEOX1, DUT, SNHG12, GYG1, BIRC3, MTM1, ROBO1, SLMAP, ABCC9,
PTK2B, AKAP17A, FGF11, RPS6KA2, RBM4, EP300, COL6A1, VAX1, YARS2, MYOZ3, SORBS2, BCL6, HTR1E, CRH, DCLK2, CASP2, VDAC1, CYLD, TXN2, ARHGAP4, LDHAL6A, FYN, M6PR, RLBP1, CUTA,
PEX10, NFIC, IRAK1BP1, LMAN1, NFIX, MAN1B1, ZFP14, TPR, DPP6, FAT1, FAT4, SDC4, SERPINA6, SMTN, COL15A1, PCDH1, SUV39H1, TDP1, PDLIM3, GIPC2, LIPE, HDC, BIRC2, UCP1, RAB4A,
FOSL1, RASD1, FOXK1, GPX3, TUBG1, EMX2, DTNB, AGTR2, UNC45B, TEAD1, ETV6, DERL1, SHE, HSPA5, NMT1, RNF31, OSM, MYH9, CTRB2, GGN, H2AC20, TXNRD2, H2AC18, H2AC19, PRSS58,
ZNF667, CCNB1, TRPM5, MBL2, CFHR1, ATP6AP2, TERT, PKD2, RNF13, DUSP6, NACA, POLDIP3, COPRS, SIMC1, KCNQ2, NOCT, PZP, TXNL1, STX1A, ROCK2, BHLHE23, GCH1, KCNK3, CSMD1, SULT4A1,
CTRB1, MARK3, SLC18A3, PCBD1, USO1, MT2A, MMP11, NARF, ADSS2, QPRT, CRY2, BAG3, SLC16A1, FCGR3A, PMP2, LSM5, MITF, RPS2, USP5, CTTN, NR4A1, ASPSCR1, BTAF1, TRHDE, SLC29A1,
C1R, SMPD2, GDF5, LCMT1, CYP19A1, ITGB1, CNTN3, UQCRFS1, PMCH, FKBP2, THEM5, SULT1E1, UTS2R, POLR1C, TRAPPC9, CD177, DNMT3B, RBMS1, CPT1A, E2F4, PROKR1, PLA2G4A, CTNND1, PLTP, SPPL2C,
PTGER4, CDC37L1, NR2F6, RCAN2, DENND4C, PHLPP2, CDA, MAGEE1, JDP2, H1-2, CDKN1B, MREG, ANGPTL4, GYPC, MAPDA, MYOF, NCBP1, ADAM12, SNTB2, CSK, FOXD3, TLE5, SHOX2, COL7A1, RBP1,
PRPS2, ABCC2, RDH8, WNT2, TUFT1, CTH, FMOD, MARK2, ATP1A1-AS1, ADAM17, C1S, PPP1R11, TANC1, FADS2, PLCG1, TFB2M, ATF3, HRH2, RSPO3, SARS1, SCGB1D1, RPS14, UNC13B, UROS, PCDHGC3,
CLEC3A, RALA, NOL3, CELF1, REL, PKP4, CISH, PRSS3, KCNAB2, TRIM21, C1QTNF6, SPAG7, GDF7, DSPP, USP19, SIRPA, CSRP2, S1PR5, FBXO17, APEH, SLITRK1, IFT122, MC1R, CFB, PPP1R12C,
MLNR, CRB3, TFAP2C, ATXN3, FOXP2, CTNNA2, IGLV1-50, NQO1, CTNS, MRC2, CAMTA1, C1QTNF9, GNE, PRDM16, FBXW7, POLL, MAP2K6, PSMA2, PDZD4, KCNG1, CARTPT, HTRA2, MIRLET7C, MAP1A, SPG11,
IRX1, UBE3A, PTPRS, TFF1, PSPH, IL18BP, CD33, DBNL, EPX, PPM1K, TNFSF10, LIMS2, KCTD6, RCC2, ZNF484, RHOQ, SEPTIN4, TBX4, RIMS3, GPR17, UGT1A6, CAMK2D, FURIN, ADGRG6, TEAD2,
COX15, DIPK2A, PSMB7, CTXN3, CRMP1, CLEC2B, THRSP, AQP5, PRPS1, SDR16C5, CACNG7, LIMS3, FSTL3, MAGEC1, LUZP6, NAALAD2, COBL, ACOT1, SH3BP5, YWHAH, SELENBP1, NPTX2, ENPP2, SMARCA4, CLEC10A,
GPBAR1, DAPK3, AKAP10, IBSP, LTBP1, NUMB, AVPR2, GIN1, FLCN, HOMER1, TXNDC9, MT3, CXCR4, ACOT2, SMC3, MYH1, PRPF3, MINK1, MYLK4, CLNK, SELENOI, ARMC3, OR51E1, CACNB1, PMP22,
CLPX, INPP5B, GADD45G, KIF1B, TOE1, JAZF1, GATA2, SLC43A2, NUCLEOLIN, CCNT2, HNRNPDL, SERHL, HADH, MPP3, KCNB1, HSPB7, PDE4B, FBXW10, S100A6, MSX1, PSMD13, CRTAC1, PTH2, PLEC, GBP3,
KCTD5, PATE1, LDHA, RIPOR2, MCCC1, STAR, SDS, HLCS, MRPL39, NDUFB5, OSMR, CRHR1, BDKRB1, GINS3, SFRP2, MYH7B, ISX, VANGL2, PGLYRP1, NGB, HOXB3, RASA1, TSPAN7, CEBPD, VKORC1,
TGFBR1, HRG, MTTP, HADHB, ITIH3, NEURL2, CPOX, SLC16A4, PDE1C, SGK3, PIAS1, CNP, TRPM6, COL2A1, FUCA1, KCNG3, CITED4, SMS, ETV4, HNF1A, PPAT, ATAD3A, SLC29A4, E2F3, NXN,
MKNK1, APOA1, HADHA, KYAT1, DYNLT4, PDHX, LMX1A, CDH17, ABRAXAS2, TMEM88, FYRD1, CNTN1, PSG2, NSG2, LSAMP, STX6, SPRY1, CD163L1, LRG1, TACR1, ACVR2B, NCS1, LDHB, DPYSL3, CRK,
TRPV4, MYO18B, SOD3, PPP1R3C, LIPF, PLCB2, STK38, KLHDC2, HNRNPC, TLX1, TINF2, SLC8B1, BSCL2, MVD, IKZF3, PNMT, THEM4, ARSA, ERO1B, TMEM132D, IGFN1, WNT5A, LGALS13, FGF4, EPHB3,
DDX47, COX6A2, ECHDC2, OVCH1, CREBBP, ERCC1, NINJ1, PLIN1, SP7, PFAS, SSB, MAP4K3, CRY1, SLC39A6, JUNB, GP1BA, NPB, CUL2, OR5AC2, VIT, RNF25, AQP7, LDHC, CAVIN1, PPIB,
SLC16A3, PANX2, CNST, SERPINH1, SNRPA, BTG3, AKAP9, CNN1, SQSTM1, USF1, HUNK, AMOTL2, TRAC, SELPLG, NHLH1, RNF112, CAPNS1, SCN2B, COX11, ROBO3, MMP26, LHX2, EPHA6, SNW1, EIF3C,
PDLIM5, HSPB3, HAPLN1, ADM2, CSRNP3, PGM5, ADH7, ADAMTSL3, QTRT1, IGLL1, DPYD, TBCB, HSPB1, NEDD4L, DPP9, HLA-G, PTGFR, ELAVL3, HSD11B1, CAMK1, SEMA3C, PTBP2, SLC1A5, TSPAN10, DUSP5,
EPAS1, HRH1, ACLY, ID2, NUP214, GPATCH8, THBS2, TNMD, LITAF, RAB8A, LARP6, TYK2, PLA2G10, PLA2G2A, ATG4C, JAG1, ASB15, NTN1, DDAH1, FKBP1B, PLCL1, HACL2, MIA2, MS4A8, ACOX1,
CASZ1, DNAJC5, PDCD4, MTG1, SLAMF8, GRN, TICAM2, OIT3, DEFA5, CYTH1, DOCK9, IGHMBP2, KCNK10, DDN, CDC37, RELA, SPTLC2, KL, RPS27, CD276, DDIT4, CENPF, OAF, VGLL3, DLX5,
GATAD1, HAPLN4, TPBG, MIR22, TDG, MYL11, GOLGA2, GSK3A, IFT20, RPL7A, ACVR1B, CYS1, TSSK6, METTL13, PTK2, CD46, TPP1, PARM1, KLRC3, PRPF39, SNED1, SSX1, PTGIR, NEUROD1, PAAF1,
PDE7A, PIK3C3, NAP1L1, MSC, BCL2A1, PINK1, CCL13, NBPF1, SELENOW, SERPINA9, DHRS2, DDC, TFE3, TGM4, RAB2A, OSBPL8, YOD1, RIMS2, ICAM2, SARDH, MYL10, FGF13, ADGRL3, P4HA2, ST13,
IFT140, ATM, ACADVL, ITGAE, IDH3G, MID1IP1, ERAS, S100P, PCSK9, HPD, NEXN, RPL39L, PACSIN1, DUSP1, ZIC2, E2F5, DNAI2, ARPC3, DSE, SLC29A2, TSLP, SIL1, KLK10, ASCL2, EIF5,
PLD1, UCN3, ACSS3, CLIC2, CNR1, COX6A1, PTCD2, RAB18, SNRNP40, TPSG1, SHF, TNFRSF8, TLX3, COIL, FGF17, HSD11B2, SNAP23, CYP4B1, FOXA2, TLR5, TP53BP2, EXO1, FEV, PRLH, CXCL5,
UCK1, HMOX2, VEZF1, NFKBIZ, STX8, MINDY3, CAMK4, PHB1, SPTB, UCKL1, TIPARP, SHC3, KAT5, KCNA3, SOX10, OXCT1, FRG1, TRPC7, FGF9, EHD3, KNL1, INPP5A, DPYSL5, GJC3, NLRP3,
PAX1, RAX, SGCZ, GTF2H5, MCL1, IL5, AKR1C4, LPCAT1, ID3, TLR1, MASP1, SMN2, CDYL, NPSR1, UGT1A3, IDH3A, FEZF2, ELAVL2, E2F6, HFM1, LAMA4, RGN, SGSH, OR10K2, GPER1,
ETV5, FCGRT
